Set: corneal disease
Species: Homo sapiens
Database: Harmonizome dataset DISEASES Text-mining Gene-Disease Association Evidence Scores
Set type: disease
Association: gene-disease associations from automated text-mining of biomedical literature
Measurement: association by text-mining

Genes (814):
TGFBI, VSX1, CHST6, KRT12, COL8A2, SLC4A11, KRT3, FBXO7, UBIAD1, TACSTD2, KERA, FGF2, DHX9, ACKR1, VEGFA, PBK, IFITM2, MMP9, PAX6, ZNF469, MMP2, RNGTT, CD4, GCDH, GSN,
FN1, GJB2, IL1A, FAM20C, CDK13, MBD5, TAT, TSPO, DCN, TAC1, LUM, TLR2, HBA1, TLR4, COL8A1, HBA2, TENT5D, SECTM1, THBS1, TIMP1, LYVE1, IL1B, TNC, ZEB1, ZNF692,
JDP2, DOCK9, COL18A1, FLT1, IL1R1, LTF, GREM2, TCF4, CD79A, TJP1, MIR184, PRDM5, RNF113B, GPR157, ICAM1, KLHL20, MYD88, SBK1, CTSF, RADIL, MPO, CCL3, TBCD, SERPINF1, MINAR1,
COL5A1, TNF, CXCL1, DPT, VEGFC, SLC4A4, MMP1, NGF, CST4, CXCL2, LCAT, CST1, PTPRG, ALDH3A1, TLR9, LCN1, AIPL1, ALB, TGFB1, MATK, TBL2, CTSV, CXCL8, MMP10, RAB3GAP1,
COL4A2, TLR5, SCP2D1, EPYC, AIRE, SSH3, PLG, ADSL, MAMDC2, CTXN1, FLNA, CD68, OVOL2, LACRT, ROBO4, COL4A4, TIMP2, LYZ, CXCL10, NID1, PTCH1, IGF1, FBN1, SRCIN1, MMP8,
FNDC3B, NID2, CCL2, AGBL1, COL4A3, ACP2, MMP13, TMEM74, ANGPTL5, ANGPTL7, DNASE1L1, LOXHD1, IL6, HLA-C, GJB6, DNTT, CNOT8, EMC3, SLC7A3, SLC35D2, FMOD, ADAMTS1, ENO1, TM9SF1, RNASE7,
GLB1, IL1RN, CXCR2, JCHAIN, MMP14, FGF7, LOX, FASLG, CLEC7A, GLYCAM1, FGF1, COL4A1, LCK, TIMP3, BGN, MMP3, CHST1, LZIC, RTN1, CAMP, ESAM, DNAH8, IL2, MIF, KDR,
ISL2, C1QTNF12, POU2F1, CTSB, TLR3, MS4A2, DEFB103A, SMAD5-AS1, SKIC8, ITGAM, CTSS, S100A4, H3-5, AQP5, MATN4, SOD2, SLC7A2, VSX2, ABLIM1, NYX, TLR1, GCNT2, ZIC5, PLAT, LY96,
MNX1, AKR1B1, CD34, CCL5, TNFAIP6, CYP4B1, ZNF133, S100A12, CHST5, TOB1, IL10, DEFB103B, CASP3, SIGIRR, GLYR1, CST2, B4GALNT2, TGFB2, LIMD2, CAT, SCARB1, VASH1, SCARB2, VCAM1, THBS2,
ABCG2, FBN2, IL4, ANGPT1, DNAJA4, IFNB1, CD36, OGFR, KRT6B, MBTPS2, IRX6, CCL4L2, SLC16A7, PEAR1, EPHB1, CNN2, CCL4L1, HLA-A, ACP3, VAX2, SP1, SLC5A6, UNC5B, IL17A, GMPPB,
CHRDL1, IFNA1, NMT1, MRAP, TP63, IGHA2, APOA4, CORO1A, TLR10, GUCY2D, FARP1, COL13A1, UNC5D, TNFSF9, CTNNBIP1, GJA1, DEFB4A, SIM2, CCL4, CXCL9, CMKLR1, SLC7A1, CRB1, ITGB4, MYO1C,
IRX3, GJB5, COLEC12, MBD4, IPO5, CORIN, CHSY1, IFNA2, UST, TACR1, SLC24A3, PTPRJ, MED25, CCR1, IRAG1, EFS, HVCN1, CFP, ELF2, CX3CR1, PLCB2, HRG, CCR2, CCL20, KRT6A,
TTR, NOD1, MIP, CCR5, HEYL, BFSP1, PITX2, PTPN9, CCL13, CLU, CSN1S1, HSPG2, NARF, UPK1B, VEGFB, IBTK, LAMA3, PDLIM2, KRT86, CIB2, ANGPTL1, KIF21A, ITGB1, RYBP, LAMB2,
SRF, LAX1, MTHFS, MATN2, AK1, VAX1, MUC5B, SLPI, ITK, FCHSD2, CLSTN1, MAST4, OCLN, LDHA, S100A13, HEY2, CLEC6A, SPOCK1, PKP3, EMP3, IRS1, BANP, KCNC3, KRT4, APOE,
WNT8A, KCND3, GSR, ARNT2, CLDN7, ANXA5, PLAU, CBARP, SLC16A4, ANGPT4, PER1, MAP3K12, CDK11A, TPGS2, KRT9, GYPC, C3, IRAG2, DSG3, NEUROD2, GAPDH, JUN, PSMA4, SLC16A3, CCNE1,
AKT1, MUC16, KRT15, LGALS9, PIGR, DSP, EFNA2, FBLIM1, BSG, CXCL5, EGFR, SLC3A2, CSF2, APOA2, EFNB1, MAN2C1, PIDD1, ASPN, APCS, LPA, TMSB4X, SFRP1, NPS, BAX, CEMIP,
PLOD1, FOXO1, NAT10, C12orf57, PIKFYVE, SPINT2, MYO1E, KLHL27, AKAP13, KRT2, EDA, OR3A1, NUMB, FAM3C, DRAM1, VCAN, BMP4, RASGRF1, ANXA8, ELF5, ADAMTS7, AKAP5, HLA-DMA, HCK, ITGAE,
SLC7A4, ADGRB1, RPE65, LAP3, CD160, KLF6, DSTN, DEFB1, EGR4, GIN1, DLL4, FOXP3, MORF4, UNC5A, CXCR3, PTK6, FBLN2, PCP2, SPATA21, AFM, NFE2L2, MFF, PRKACB, PTPRF, PTGER3,
GYPE, PNN, KCNAB2, IMPA1, HLA-DRB1, OR10K2, SPINK5, LDLR, PRDX5, PRSS21, CSPG5, MLX, PITPNM1, SMC3, PGLS, RHO, COG2, KLHL17, FEN1, MT3, CUL3, QDPR, SMAD7, B2M, ACOT13,
SKP1, STAP2, CRLF1, CHMP2A, APOB, HTRA1, NLRP3, SLC6A1, PCSK9, PRB3, WDR11, AQP3, EXTL3, NLGN1, MPIG6B, NOVA2, CILK1, APOA1, KMT2B, NR0B1, KLK14, FRZB, RBP4, NDP, SAG,
GLS2, ITGA2, SEBOX, NDUFS3, PRTN3, IK, ABO, SERPINH1, KRT8, CMA1, IDS, ADAM17, GFAP, ACTA1, IGFBP5, CCR3, TCF12, TGM1, EFNB2, MUC4, HSPB8, CRYBA4, SEMA7A, EED, RPTOR,
FZD4, SDHC, UNC5C, KEAP1, SAA4, GPR135, SAA1, CTSD, TAGLN, NTN1, RBP3, ATG5, CA2, IL13RA1, ADAMTS9, PER2, FLG, CITED2, PTGER4, CRYZ, ASPSCR1, CST3, EPHB6, CCL23, ANXA2,
ANG, MCM8, USH2A, S100A8, DCT, RPL5, CD8B, CYP4V2, CDH2, ITGB2, CXCL12, RERE, USF1, APOLD1, SDHD, F2R, SDHB, NLRC4, MMUT, CFD, RAD51, HSPA4, MUC1, DR1, AZGP1,
CD163, ELANE, PHOX2A, SERPINA4, SMAD3, SERPINB8, TRIM29, KRT16, OAT, FLVCR2, CRYGB, DDT, ARL6IP5, CLMP, CLDN1, DENND2B, SERPINE2, RBBP9, COX4I1, LCA5, CSN3, MAP1LC3B, RAMP2, TTK, FABP9,
C1R, IDH3A, DCLRE1C, RXRA, SGCD, TUBB, CYP46A1, ADRA1A, PEX14, ITGA6, MPHOSPH9, AMELY, ANGPTL6, HLA-F, HCG4P11, SBF2, SRRM1, ZNF501, ZNF569, ZNF629, ZNF763, IREB2, ERBB3, ANGPTL2, SCGB1D1,
ZNF44, KLHL2, DCXR, NEIL1, AMELX, DFFA, SCGB2A1, ELOC, BCL6B, SOCS1, ELAVL1, KRT81, CHRM1, CETP, PRRC2A, PGF, ABCC6, CD22, CALCRL, FIG4, PEX19, STK38, THBS4, FTL, FTH1,
ADAR, AOC3, AHR, SQSTM1, STIL, CD207, NOD2, IGBP1, ACOT7, VGF, ELN, ANGPTL3, NT5C2, NRP2, PTGFR, ADH1B, HBEGF, PTH, SOAT1, FLNB, ZNF436, TNFRSF1A, RGN, TULP1, LINGO1,
CRABP1, ATXN7, NEB, ADCY8, ARF1, BCL2A1, EPHA3, MMP7, TNFSF15, CR2, CTSG, CAV2, ALOX12, NES, TBCE, MIR137, H6PD, MTOR, ZIC2, MATN1, NEO1, PKM, HSH2D, BCOR, KCNN3,
AKR1C3, CAPNS1, ALK, HPSE, GGT2P, OGN, HSP90AB1, TF, HLA-B, INPPL1, EPHA1, CTSH, TIE1, MAP1B, SMAD5, HSD11B2, RIPK2, ACTA2, VIPR2, DES, CHD7, ERVW-1, CAV1, MTMR2, FHL2,
ETFA, HBD, IRX2-DT, PDGFB, S100A2, COL2A1, CST6, DICER1, TGFB3, PTAFR, COX5A, SRPX2, ADH1A, MAP4, PPARG, BAG6, CEP104, STAT3, CALCR, RPGRIP1, COL7A1, ITGA3, MAX, LDHAL6A, BCL2L1,
SELE, SSTR3, COL6A3, CNTN2, PGLYRP1, KRT18, CFL1, NOS2, EEF1A1P6, SERPINB6, GLA, SPSB1, UNC93B1, NHERF1, CTSK, TGM3, SFN, IFNL2, ATN1, JUP, TGM4, EFNA1, PPP1R13L, AQP2, HLA-G,
GJB4, CA1, WDHD1, SETD2, TREM2, TUBGCP4, ENTPD2, DDIT3, KRT14, ARG1, LOXL1, HMGA2, AQP4, ASPH, KRT17, FOS, KIF1B, SRC, IL7R, S100A9, TNFSF18, PKP1, NF2, BECN1, TNFSF14,
ARID1A, ADRA1D, TIMP4, FPR1, IL17RC, HBB, NGFR, SIX3, DLX3, CHAD, SETD1A, RNASE3, FPR2, PKP2
